# PC(16:1(9Z)/20:0)

Organism: Homo sapiens
Source: Harmonizome dataset HMDB Metabolites of Enzymes
Set type: metabolite
Association: protein-metabolite associations by manual literature curation
Measurement: association by literature curation

Genes (77):
- PLSCR3 (phospholipid scramblase 3)
- LCAT (lecithin-cholesterol acyltransferase)
- LRAT (lecithin retinol acyltransferase)
- PLD1 (phospholipase D1)
- CHPT1 (choline phosphotransferase 1)
- ATP8B4 (ATPase phospholipid transporting 8B4 (putative))
- PITPNM3 (PITPNM family member 3)
- PLA2G2A (phospholipase A2 group IIA)
- PEBP1 (phosphatidylethanolamine binding protein 1)
- BDH1 (3-hydroxybutyrate dehydrogenase 1)
- ATP8B3 (ATPase phospholipid transporting 8B3)
- MOGAT2 (monoacylglycerol O-acyltransferase 2)
- PCYT1A (phosphate cytidylyltransferase 1A, choline)
- ATP10A (ATPase phospholipid transporting 10A (putative))
- PITPNB (phosphatidylinositol transfer protein beta)
- PLTP (phospholipid transfer protein)
- ARFGAP1 (ARF GTPase activating protein 1)
- LPCAT1 (lysophosphatidylcholine acyltransferase 1)
- PEBP4 (phosphatidylethanolamine binding protein 4)
- ATP8A2 (ATPase phospholipid transporting 8A2)
- SGMS2 (sphingomyelin synthase 2)
- PLB1 (phospholipase B1)
- PCTP (phosphatidylcholine transfer protein)
- ATP10B (ATPase phospholipid transporting 10B (putative))
- PLA2G15 (phospholipase A2 group XV)
- PLD4 (phospholipase D family member 4)
- PLCD3 (phospholipase C delta 3)
- PLSCR1 (phospholipid scramblase 1)
- PITPNM1 (phosphatidylinositol transfer protein membrane associated 1)
- APOA5 (apolipoprotein A5)
- PLD2 (phospholipase D2)
- PLSCR5 (phospholipid scramblase family member 5)
- PLA2G12A (phospholipase A2 group XIIA)
- PLSCR2 (phospholipid scramblase 2)
- CLC (Charcot-Leyden crystal galectin)
- PNPLA6 (patatin like domain 6, lysophospholipase)
- ATP9A (ATPase phospholipid transporting 9A)
- PLA2G4F (phospholipase A2 group IVF)
- SCGB1A1 (secretoglobin family 1A member 1)
- CEPT1 (choline/ethanolamine phosphotransferase 1)
- LYPLA2 (lysophospholipase 2)
- PLA2G4B (phospholipase A2 group IVB)
- PLA2G4C (phospholipase A2 group IVC)
- ATP8A1 (ATPase phospholipid transporting 8A1)
- PLA2G2F (phospholipase A2 group IIF)
- ATP11B (ATPase phospholipid transporting 11B (putative))
- PLD6 (phospholipase D family member 6)
- PLA2G12B (phospholipase A2 group XIIB)
- PLA2G5 (phospholipase A2 group V)
- PLA2G4A (phospholipase A2 group IVA)
- ATP11A (ATPase phospholipid transporting 11A)
- LPCAT3 (lysophosphatidylcholine acyltransferase 3)
- PCYT1B (phosphate cytidylyltransferase 1B, choline)
- ATP11C (ATPase phospholipid transporting 11C (ATP11C blood group))
- PITPNM2 (phosphatidylinositol transfer protein membrane associated 2)
- PITPNA (phosphatidylinositol transfer protein alpha)
- LYPLA1 (lysophospholipase 1)
- PLA2G6 (phospholipase A2 group VI)
- PLA2G1B (phospholipase A2 group IB)
- PEMT (phosphatidylethanolamine N-methyltransferase)
- PLA2G2D (phospholipase A2 group IID)
- PLA2G2E (phospholipase A2 group IIE)
- PLSCR4 (phospholipid scramblase 4)
- ATP10D (ATPase phospholipid transporting 10D (putative))
- PLD3 (phospholipase D family member 3)
- PLA2G4D (phospholipase A2 group IVD)
- SGMS1 (sphingomyelin synthase 1)
- PLA2G3 (phospholipase A2 group III)
- CHKA (choline kinase alpha)
- PLA2G4E (phospholipase A2 group IVE)
- PLA2G10 (phospholipase A2 group X)
- PLA2G2C (phospholipase A2 group IIC)
- ATP8B2 (ATPase phospholipid transporting 8B2)
- LPCAT2 (lysophosphatidylcholine acyltransferase 2)
- ABCB4 (ATP binding cassette subfamily B member 4)
- PTDSS1 (phosphatidylserine synthase 1)
- ATP8B1 (ATPase phospholipid transporting 8B1)

Link: http://www.hmdb.ca/metabolites/HMDB08010
